# positive regulation of Golgi to plasma membrane protein transport

Organism: Macaca mulatta
Source: Gene Ontology annotations
Aspect: biological process
Evidence codes: IBA biological aspect of ancestor; IEA electronic annotation

Any process that activates or increases the frequency, rate or extent of the transport of proteins from the Golgi to the plasma membrane.

Genes annotated directly (1):
- CNST (consortin, connexin sorting protein): involved in, IBA; IEA

Genes annotated directly: involved in, IEA (4):
- CLN3 (CLN3 lysosomal/endosomal transmembrane protein, battenin)
- ACSL3 (acyl-CoA synthetase long chain family member 3)
- ATP2C1 (ATPase secretory pathway Ca2+ transporting 1)
- RACK1 (receptor for activated C kinase 1)

Identifier: GO:0042998
Synonyms: up regulation of Golgi to plasma membrane protein transport; up-regulation of Golgi to plasma membrane protein transport; upregulation of Golgi to plasma membrane protein transport
Parent terms: is a regulation of Golgi to plasma membrane protein transport; is a positive regulation of protein transport; is a positive regulation of protein localization to plasma membrane
Regulates: positively regulates Golgi to plasma membrane protein transport
